# MYC (part 3 of 4)

Organism: Homo sapiens
Source: Harmonizome dataset ENCODE Transcription Factor Targets
Set type: transcription factor
Association: target gene-transcription factor associations by binding of transcription factor near transcription start site of gene
Measurement: transcription factor DNA-binding by ChIP-seq

v-myc avian myelocytomatosis viral oncogene homolog. The protein encoded by this gene is a multifunctional, nuclear phosphoprotein that plays a role in cell cycle progression, apoptosis and cellular transformation. It functions as a transcription factor that regulates transcription of specific target genes. Mutations, overexpression, rearrangement and translocation of this gene have been associated with a variety of hematopoietic tumors, leukemias and lymphomas, including Burkitt lymphoma. There is evidence to show that alternative translation initiations from an upstream, in-frame non-AUG (CUG) and a downstream AUG start site result in the production of two isoforms with distinct N-termini. The synthesis of non-AUG initiated protein is suppressed in Burkitt's lymphomas, suggesting its importance in the normal function of this gene. [provided by RefSeq, Jul 2008] (NCBI Entrez Gene Database, 4609)

Genes, continued:
LFNG, GSTK1, NEDD4, KCNJ3, C1orf122, CROT, AGO1, DCLRE1A, NEUROG2, CIMAP2, NRARP, EMSY, HBG1, KANSL3, IGSF10, C1orf220, HTATSF1, EBNA1BP2, MIR181A2HG, CRYGC, IGSF3, DAP, DUSP8, MAPK1, H2AC12,
LTB4R2, LOC644172, AMIGO3, NSUN5P2, CLDN22, GAB1, DUSP16, NDUFAF2, FGGY, NKAPD1, GTF2I, LOC648987, IL2RG, LPAR2, DENND1A, BLOC1S2, NOP58, PRECSIT, ALDH9A1, CBLC, MOV10, NEU2, EVA1B, CLK2P1, MIR4646,
GAA, MYEOV, NT5C1A, LIMA1, NRSN1, LOX, HCN1, MOSPD2, DFFA, MITD1, CDC27, CEP44, LAMA5, KIF1A, ELF3, ANKRD24, BANP, EGOT, GPR52, FRMD8P1, MIR615, DFFB, BRD9, ARID5B, CASTOR1,
ATAD3B, ADAM3A, LHX9, IFNG, KRABD3, GTSF1, ARHGEF17, MIR5095, EFCAB11, HDAC3, GTF3C6, FKBP9, KIF26A, GABRP, FEZF1, ECT2L, BCAT1, NR1H4, AFF3, MFSD6, CAPN8, LOC148709, NRP1, GPR3, NME6,
NOC3L, GPATCH3, GGT1, GNB1, DLX6, MMP1, EBF2, EFR3A, BMAL1, ARHGAP27P1, MVB12B, AKR1C4, CCHCR1, MR1, GSPT2, NDUFB2, MFSD1, CYP4F8, CFAP44, GALNT18, BMAL2, MIR642B, MBNL3, C5orf15, MIR320B1,
LINC00466, LRRIQ4, CEP104, AK9, ERICH6, GRAP2, ITGB6, CEP83, F2RL2, HS6ST2, ALG1L1P, GSAP, METTL13, NDUFA12, CDO1, ANK2, BTF3L4, ITGA2B, EPPK1, B3GNT9, NDUFS2, AGA, CD163L1, NFE2, GPR75,
MIXL1, JAM3, COG2, LINC00511, EPS15, FGF20, CHD8, LOC642236, GOLGA8B, MPZL3, GNB1L, MTBP, CXCR6, ABCA10, MRGPRD, C2CD2L, AP3S2, INKA1, CNKSR1, F7, APOL1, MIB1, ECHS1, MACROD2, SLC49A3,
CT62, MEX3C, LINC01565, GAS2L1, MIR1229, ADGRA1, MIR4761, GFM2, CEPT1, NBL1, MARCHF5, CDRT15, LSS, DBR1, ENO1, MIR449C, IDI1, MGAT2, CLCA4, CENPV, LRGUK, ESAM, KHDC1, FBXO8, MIEF2,
MIR711, C11orf52, C5orf63, TWNK, ABI2, GLRA3, HACD1, KLF11, ELP1, LINC00111, LOC143188, HIPK2, H1-10, LOC100130987, MAGEH1, DPH3P1, H3C2, ANKRD28, MST1L, ASB17, ACTL9, FBN2, MT1IP, GPX8, LAX1,
LOC643802, NSF, DLGAP5, FAM3D, KRT23, KRCC1, FAM193A, CCNH, FLRT2, GPALPP1, NPEPPS, MGC16275, GABRA4, PHAF1, LSM4, HOXA9, CX3CL1, BET1L, NPL, DES, H4C7, MIR106B, KRTDAP, FNBP4, CRBN,
H4C1, H19, CERKL, C5AR2, ADAP2, EXOC6, DRAXIN, EIF4B, LINC00479, KATNBL1, DSC3, MIR4741, IQCN, FKBP2, FHL2, GLUD1, HTR5A, LOC100505918, CCDC8, NLN, NIPA2, GPS1, NACAD, GART, GIPC1,
EXD2, DAAM1, MIR4426, KCTD6, NOS1AP, KDM5B, KCNQ2, EIF1AX, GDF1, ATMIN, LYG2, LOC100128239, MIR4688, FKBP1B, CNBD2, CIART, CTTN, INHBC, C2CD4B, KLF1, HIGD1C, MANEA, ANKRD16, AJM1, FAM107A,
GLMN, EXO1, HAUS4, LOC642846, ITGA10, BRCA2, H2AC21, MSRB3, EIF3A, NCOA3, TAFA5, ETNPPL, HGH1, CASS4, CLPX, CLRN3, H2BC13, CTNNA2, BTN2A3P, APRG1, SPMIP4, ALOX15P1, BTF3P11, NKX6-1, FANCD2,
ABCB1, JPT1, CLSPN, H2AC8, DDA1, HLCS, ADCYAP1, LOC730159, EHD2, HCG11, MIR1225, HIC1, H2AC20, C9orf72, POGLUT3, COG8, LOC728752, MYRIP, AKAP8L, CHSY1, KLRD1, MYO10, FN3KRP, KCTD7, H4C8,
FOXI2, GPATCH2L, HPS1, FEZ2, FGF9, BAZ1A, KMT2D, LTN1, GOT1, HTR1A, MXI1, KCNK1, TRMT9B, ALOX12, INTS13, MIB2, GBP2, DLK2, PICSAR, C22orf39, DDX46, AGO4, GTF2H1, TEX44, LIMD1,
MIR30B, NPHP4, GXYLT1, B3GALT2, DNAJA2, CDC23, DST, MT1JP, MRPS18A, KCNG1, BIRC3, CAAP1, SLC33A2, C2orf72, LOC100507462, CD3D, MAN2A2, KTN1, DDX3X, HRH2, ADGRG2, MAN2B2, GATM, GIN1, CCDC39,
NEFL, CCL15, DNAJC27-AS1, CDH13, MRGPRF, LOC145845, ATP2A1, CARD17P, DTX1, FHIP2A, BTG1, HOXC5, ENOPH1, AHSA2P, NKRF, ARL8B, GRIN3A, NFRKB, MIR718, LPAR3, MMP16, MASP1, ATL2, DAPK3, HIP1R,
MIR23B, LIAT1, EIF3J, GTF2H4, LRCH2, APBB1IP, LACTB, GRHPR, HMGN3, GABRD, CBFA2T2, NSMCE4A, IQGAP3, NECAB3, IST1, DPP9, FXYD1, MAP7D1, ANP32E, CENPC, AP3M2, AMDHD1, LOXL3, KCNK12, MCM10,
DAPK2, ELF4, CYLD, ZNF875, COA6, CHST10, DYSF, ELANE, CPVL, EFNB1, ADPRS, MAGED4, AMDHD2, LIN28B, MTMR10, ATP6V0A4, IL36RN, AHCYL2, CUL4B, VEGFD, MARCHF9, APMAP, CRELD1, DIRAS3, NLGN3,
CEP135, AARSD1, C11ORF48, CARMN, FAM177A1, LRRC8A, MIR4664, AMER2, DLEU1, CDC16, MIR199B, FUBP1, DNAJC9, CLEC12B, CLHC1, NHEJ1, ESS2, F12, ERMP1, FABP6, MYF6, MIR770, CBX4, CLPTM1L, ERMN,
CGRRF1, ASCL3, MIR3202-1, FGFR2, IL31RA, DIPK1C, C1QTNF7, TLNRD1, AGBL3, METAP1, BCKDHB, ITGAX, EOGT, CDK5R2, CYP1A1, LINC00265, HOXA5, C20orf141, HLA-DMB, C20orf144, CDIP1, LRIG2, CCT4, MLXIPL, MRPL11,
MIR4632, ABCD4, DNAJB6, BCL11B, HAP1, KCNF1, DICER1, MIR1288, CDC42BPA, DDB2, MIR4785, CCDC18, MIR4746, MAK16, FGFRL1, MTHFD1L, NEK6, IPO9, MIR125B2, DHRS7C, MDH2, CABLES2, AIDA, ARV1, COPS5,
CASK, AXL, LOC645513, MPLKIP, FOXL2, CD14, MIR1-1HG, EFCAB14, DTD1, FAM169A, BAZ2A, CYTH1, ADRM1, LOC100505841, GPR173, CCDC185, ERN1, ZNG1A, GBX2, ARL13A, SGF29, DOCK8-AS1, MTCP1, NDUFV2, MIR4474,
KLRC1, NGRN, CHRNB1, FEZ1, MED23, FGF11, NBPF15, FAM221A, COX7A2, MIR3928, CCDC33, BRSK2, JPH2, IFIT3, ARFGAP2, ACBD7, FBXO5, ACVRL1, B4GALNT1, GSE1, ATP1A4, CLXN, KLHL3, IVL, KDM4B,
CORO7, HMGCR, ARHGAP32, CSGALNACT1, ACAD8, LSM7, CASP10, MIR320C2, FANCB, ANKRD34B, CCS, FTH1, MDM4, MDM2, LOC344967, FAM228B, C2orf15, CTNNA3, ANKRD9, DCAF17, NKX2-4, AFAP1L1, CLNK, TMEM277P, CNOT11,
FABP1, CDKL2, DVL1, MFGE8, FBLN2, MRPL16, GLRA1, HLA-DQB1, IZUMO2, ADAM22, DCLK1, NEURL3, NF1, AGTRAP, BCCIP, NFIX, CSRNP3, LTBP3, BSN, MIR4781, DCDC2B, COG7, AK8, ADPRH, KIF9,
LRRK1, FAM117B, MRC2, MIR29B2, MARCKS, HDX, GET3, FLNC, COX4I1, HSF2, MPEG1, FER, H3C12, KLK8, ITPRIPL2, DRC10, ABCC2, KRABD1, CRY2, FNDC11, DNAJC22, ATP5F1B, KPLCE, KDM3A, ACSM3,
ADGRE2, KCNN2, BTN2A1, CFAP263, ADAMTS7, MIR199A2, AHCYL1, LRWD1, FAF2, PABIR2, STYXL2, ERCC4, PWWP3B, PALS1, NPAS2, GYPB, CRIPT, NODAL, CHST7, H3C10, ABHD10, CELSR1, KCNH5, ASCL2, IL10,
ABHD14B, LILRB3, JAG1, ANKRD13C, AQP12A, MIR3973, NOCT, CD276, IFT81, FNDC4, CDK18, MIR639, EXOG, GPR26, LPL, ATG16L1, CT45A6, MIR2114, CLEC14A, LOH12CR2, FZR1, CCDC146, MIR371A, ARIH2, COQ2,
L3MBTL2, ERLIN1, ACSM1, JUP, NHEG1, MIR548H4, IFT38, CRH, BORCS7, CKS1B, ACYP2, CADM1, MIR4675, DEAF1, KCNJ11, LNX1, MYO7B, MEX3B, ANO9, GCSAML, ATP6V0E1, ADAM8, MMP23B, LOC100507564, AGPAT3,
MCOLN1, TEDC2, NRG2, IFNL3, FCHO1, HABP2, IGSF11, NEUROG1, AKR7A2, ALOX12B, KDM6A, GDPD3, KRTAP10-2, LRPAP1, CSNK2A2, CFAP100, MAML1, HSD17B12, NR5A1, HSPB9, CYP8B1, ARHGEF6, LARS1, MIR873, CYP51A1,
C11orf71, NCS1, MTMR14, CTBP1-DT, CGN, KRT75, GALNT16, ITM2B, MIR4519, C16orf46, AKIRIN1, CTSG, ADGB, FAM217B, CRLF2, CTCF, LOC100289650, NPFFR1, ISG15, CSAD, KIF20A, ERBIN, ENPP7, HDAC4, CNNM1,
IFI6, FBXO11, ATP2C2, NR1H3, NPW, EIF3L, CACNA2D4, CCDC106, EFNA3, LAMA3, HSDL1, CMTM7, AAK1, ERCC6L2-AS1, ALDH3A2, FTO, CYB5R2, KIF13A, IL20, HIRIP3, FXYD4, SHISAL2B, TLCD3B, EBP, C6orf62,
LGR4, MEDAG, C2orf69, ARID4A, LAPTM4B, CHST2, EXTL2, MED15, ANXA6, AMBP, EAPP, MRPL14, APOA1, ARNT, MANBA, CHGA, MIR4685, FAT1, ACOT12, KRTAP4-7, ADPGK, GOLGA7B, MIR3186, CNTNAP3B, ICAM2,
KIN, MZB1, IMPDH2, NAV1, NDUFS4, DCBLD2, ATP6V0A2, GTF2F1, IRF7, MIR3936, NPAT, ENAH, EME1, DDX28, GRM6, MT1M, ZBED11, MYO1D, DSG3, BID, B3GNT3, ANKMY1, CKS2, SELENOI, AFG3L1P,
HSPB6, H4C6, LMBR1, H1-2, FAM156B, MIR181D, MIR4482, HOOK2, CTDNEP1, CLEC17A, MIR7-2, MDFIC, ART4, C1RL-AS1, BARX1, C1QB, ASNSD1, AHRR, MKI67, NEK11, PATJ, ANKRD19P, KLHDC1, GABRA1, ERCC1,
MIR3935, HAS2-AS1, CD81, NABP1, ISM1, C6orf52, LOC338963, CACNA1D, MAPKAPK2, LSM14B, NCOA4, EFCAB8, CARD6, KBTBD8, CLIP2, ANKMY2, ACOT1, CBX2, LOC63930, FAM76B, CSRP3, ATE1, C17orf78, ATG12, ITFG1,
CHORDC1, ARRDC3, ERV3-1, ERO1B, MBP, WDCP, MIR3148, MIR296, DIAPH1, EVL, FARSB, LRRC63, LOC100506844, ERMAP, RIOX2, EPHX4, CUTC, GLUD2, GLB1, BICRA, GNG7, MOXD1, MIR219B, ARF4, MIR410,
MIR409, H2BC26, FHIP1B, EIF4G1, ARHGAP24, MIR4691, DSCC1, ACHE, ASPN, AKR1B10, CAMKV, CBL, CACTIN-AS1, COL14A1, FLACC1, MIDEAS, LOC284837, HAAO, ATF1, GPR119, APC2, DMC1, LOC729970, DISC2, BSX,
EDEM1, HYKK, HNRNPUL2-BSCL2, ERAP1, ICAM1, L3MBTL1, MIR4443, CYP2S1, EDAR, LTK, LOC727896, BCL7A, MGP, ETF1, NME8, IFT57, CPA1, SLC67A2, IPPK, BAHCC1, CD320, MIEF1, MBIP, AREL1, FABP3,
LINC00229, FTCDNL1, KRTAP10-5, S1PR3, FBF1, IFI27L1, HACD2, HS3ST6, ASB9P1, LAGE3, DRC12, HIVEP3, MRTFA, ARL8A, LRRC47, MSANTD3-TMEFF1, CNPY2, FAM171A2, ANKRD13D, CCNB3, C11orf65, CCDC59, DGKK, GATAD2B, LINC00226,
LOC100631378, CLDN12, MYO5C, FBXL6, ELOF1, MIR4659A, RIPOR1, MIR1976, IL12B, GPR176, ANKRD50, H2AC13, DPP8, GLI3, DEDD2, KIF3C, METTL25, CXorf38, HINT2, CCL17, MIR4306, RNASE2CP, C5orf22, FOXC1, EIF1,
BTF3, IARS1, MIR4505, EZH1, NSFL1C, DTX3L, CTDSPL2, CASP8, DSCR4, ADAT2, GSTM1, CDK14, VPS35L, HIF1AN, MIR4322, DUSP28, ELMOD1, APH1B, IGF2BP3, ASB18, CFAP97D1, ISX, MIR133A1, MIR3150B, DNAH7,
C2orf42, HMG20B, DMWD, MTFP1, H2BC20P, NDUFAB1, COL22A1, ABCA2, FHOD3, NPTX1, COL6A1, MFNG, CKB, MYCL, C1orf54, KCTD1, CPNE9, CCND2, ADCY10, GOLGA7, MIR4683, CCDC122, CYP11B2, ARHGAP22, LOC100287944,
ISL1, HBM, COL27A1, GNRHR2, KICS2, CLCN7, FUS, EPN2, L2HGDH, ADAM28, ANKRD42, ADAMTS5, MAPKAP1, FGFR1OP2, LOC645434, CWF19L1, ABHD13, DEXI, ANAPC10, MOB3B, HDC, NMRAL2P, MEGF8, DCHS2, ATF5,
HTR3D, LOC100272217, AKAP1, LAMP2, COPS8, FDPS, CNDP2, DCAF12L1, MIR377, LINC00112, CLP1, HOXA10, LOC340357, LOC100129055, MTFR1, DRC8, GATA5, MGC72080, IGFALS, FBXL2, CXCR3, MRPL53, LRATD2, DNAAF5, HNRNPL,
FOLH1B, LOC285000, KLF3, CFAP43, IMP4, LOC284798, MIR941-2, MKRN2, GADL1, EID3, NKX2-5, MELTF-AS1, B3GNT7, DCXR, CHCHD6, MBOAT7, GIMAP1-GIMAP5, DIPK1B, MAP4K3, CYGB, SLC60A2, FKRP, MORC2-AS1, MIR1972-2, C3orf80,
EMC8, MRPL49, CCNO, MIR4254, NAP1L1, DSCR9, CASKIN1, CDC37L1, FIBCD1, GMIP, NRBF2, KRT80, KLHDC4, MIR4461, CC2D2A, COX6C, LINC00471, CRYZL1, C16orf90, FUNDC1, HOXD8, ANAPC15, MIR335, EFNB3, BRWD3,
MIR4653, IDH1, LINC03042, MAGI3, FLJ41941, JMJD1C, FAM24A, ADGRB3, KCNH4, IFFO1, ENTPD4, CDKN3, ARHGAP40, LINC02716, ENTPD5, GML, FAM13B, KCNJ6, MIR4498, AP3D1, ARHGAP31, LAMTOR1, ARB2BP, GLRX2, HSD3B7,
ATG4B, ATG5, FCER1G, ARHGDIB, CASZ1, CNOT1, CA11, MYH7, MIR1258, DEFB133, CREG2, FBN3, ARL6, JPX, AHSP, ARL5A, EIF4E, KIAA1755, FBXL19-AS1, BTC, GLRB, NTS, CRABP2, FMO4, LINC02897,
MIR4769, NEDD8-MDP1, ANKRD18A, NICOL1, LOC100129917, CDK12, AARS2, GPX3, MIR3655, H2AC19, GATA4, MIR3202-2, MIR301A, ICA1, LOC574538, ACTMAP, CLEC4GP1, MIR548Z, NECAP2, ASB15, NQO1, NMNAT2, MIR4756, GNG8, IL15,
LOC646903, AKR1E2, MIR375, FBXW8, COL28A1, CALM1, LOC100130899, NAXD, FOXRED2, BNIP2, NAGLU, GRHL2, FLJ33534, BTBD8, ARPP21, EIF2S1, FRA10AC1, GPC1, GUCA2B, FUNDC2P2, MFSD12, FOXJ2, NALF1, FA2H, HNF1B,
GBA1LP, ABCD3, COQ5, CD3G, INMT-MINDY4, MCUB, CCNI2, ATP6V0A1, DCAKD, APBA1, CLRN2, AIF1, FOXK1, CCDC9, CES3, CYSLTR1, FAM187B, CTNND2, NDFIP2, NAIP, LOC100506083, FAM99A, BLCAP, CYP4F2, AK1,
HTR1B, GLB1L3, MRPS9, GUSBP2, MRGPRE, NKAP, CHCT1, BCAS1, MIR330, LZIC, LOC113230, NUDT2, FMO5, KRTAP27-1, GPD2, MEF2C, CADM2, DENND2C, NUBP1, EWSAT1, GPR148, EFCAB10, CDK8, CCDC50, NBPF3,
DRC2, CENPE, LPAR1, ATP5F1E, DYNC2LI1, AQP5, LOC728392, CHD3, APPL2, LURAP1, ANO1, CPLX3, GPN2, NFE2L2, LINC00460, DRAM2, GSDMC, KNDC1, DMRTB1, CFAP74, NTN4, CDS2, LINC00173, CXorf58, MAFG,
HINT1, MIR4449, MIR4325, CLTB, HROB, ADCK1, LOC150935, MYO1B, GJB1, GRIA1, KRT6C, MUTYH, GGTA1P, FCER2, MED1, MRPL21, ARB2A, GLTPD2, DECR2, CACNA1H, FBXO27, MIR3652, HLA-L, PLPPR1, DZANK1,
HOXA7, DRC1, MIR4282, LRRC45, LCE6A, AHDC1, BBOF1, GNAS-AS1, COCH, LINC00619, ETS1, CCNI, LOC100505666, ATOH8, KCNC3, LINC00472, GRID2, DAD1, HBZ, MZF1, FAM221B, NISCH, MRPL44, ARPC3, ANAPC7,
LRRIQ1, SACK1D, CXXC1, CCDC174, BBS9, MIR602, GALR3, FDPSP2, LIM2, G6PD, IFFO2, NFKB2, MIP, CCNB1IP1, MIR412, ATF7IP2, CABIN1, LRFN5, NSG1, CD63, KRTAP4-9, CD37, CECR3, BBOX1, NPS,
NCBP3, GLYAT, KLK13, BORA, KTN1-AS1, CRLF3, KASH5, CDCA5, FAIM2, ARMC7, CIBAR1, MBLAC2, CMC1, DUSP11, CHCHD2, MIX23, CIB4, ABHD16B, GSTZ1, CLCA2, APOC1, FGF12, ANK1, MIR1307, FAM86DP,
UTP4, KIF24, AKNA, LOC100133315, DGAT2, TAFA2, DNAJB11, MTMR11, ABLIM2, BLM, FKBP14, BLOC1S5, TASOR, C2CD4D, MYCBP, KCNE4, CLEC4C, KLK3, NACC1, TEX56P, BKGD, GNL1, CPNE4, IKZF5, ADGRA2,
L1CAM, ACER2, ERP44, CHD1, MIR4783, NPHP3, BAIAP2L1, GP9, ABHD8, DNAJC10, COL15A1, MTRF1, ARHGAP33, NEURL1B, MIR4749, ARPP19, EDARADD, GPR151, FASN, NGFR, DACT1, HTATIP2, LEPROTL1, HSPA2, HEATR5A,
CPTP, MIR3184, ADGRG6, LOC286189, DCLRE1B, SAXO6, CCDC15, ESCO2, CD69, CLCN6, TENT5B, WASHC5, MIR3689C, MET, CHD2, LOC100507577, ALOX5, NMRK2, MOB2, CFHR2, MTTP, CTAG1B, CLIC2, MTRR, ASB16-AS1,
ICA1L, HRNR, SNORD138, FLAD1, CPT1C, GP6, BRMS1L, DUSP3, GDPD4, MVB12A, KATNA1, KANK2, ANGPTL1, LRRC59, HBEGF, CDCP2, ARRDC2, LOC283731, HAPLN2, ACTA2, MIR636, LOC100131635, GUSBP5, HERPUD1, GPR156,
MTX3, ADAP1, GLRX, MARCHF8, MGC2889, MIR4472-2, ADHFE1, MDK, FAM120A2P, CSMD1, GRB7, GLB1L2, CLDN16, BECN1, ACOX2, MIR632, HIVEP2, GASK1A, AKR1C2, ARFGEF1, HSPB7, CCDC9B, MRPS18B, NCR2, MGME1,
MIR509-1, FBXO3, LRRC4C, LOC100505978, ISL2, NES, ITGA11, KLHL21, ARHGAP36, DUSP5, TMEM267, CISD3, MIR940, CTNND1, HDAC6, GOLGA1, LINC02694, GTF3A, BICDL1, MPP3, ADAMTS19, IRX1, CPA6, DHX38, QTGAL,
MIR3690, ASPNAT, NKAIN1, KCNJ9, MEOX2, ADAMTSL3, AMFR, MMP2, MLLT6, CES1, CREBBP, F2R, MIR3153, GPR137C, ARL14EP, C1QTNF1, DIPK1A, ITPKA, FAM86C1P, GNAT1, HDHD3, ANKRD40, ACTN1, ERCC6, CDK5R1,
CASKIN2, DGKE, ATOSB, LIPG, LMBR1L, MC5R, JHY, BAP1, CHKB, ARHGEF4, GEMIN8, ARL4A, NOXA1, GNA12, DCK, ADAMTS16, HEXIM2, NCKIPSD, CSRP2, H2BW2, KDM5D, NPPB, GBF1, MIR4714, JPH4,
CD46, IDE, DUSP2, DOCK6, LOC151174, ALPG, DHX16, MIR1914, IRS2, FTL, CMKLR1, MIR1207, MYO1C, EVI5, GNG12, MFAP2, C8A, C17orf67, LASP1, ELF5, MIR133B, DNA2, CRYGD, NAT8, MYH7B,
AADAT, FLJ36777, AUNIP, CD59, LAD1, KRTAP10-9, CHMP7, GHRLOS, GSDMD, CLDN2, MST1P2, NELFB, DNAJC6, GRIA4, INTS10, CDR2, INKA2, MUS81, CYP46A1, GYG2, LCP1, GTF3C4, HGC6.3, ERO1A, CDC42EP3,
LOC100506388, REDIC1, ANKRD11, NDUFAF7, GSTT2, MYDGF, DAGLB, NDUFA10, CXXC5, NAP1L3, MIR24-2, MIR143, KCNB1, EXOC3L1, MYC, BCLAF3, ENTPD7, BTLA, NEMF, NOPCHAP1, KLF15, CLTC, DDIAS, KDR, CENATAC,
MTHFR, COX20, NCALD, CEMIP, ECHDC2, CLIC6, NOMO2, APOLD1, IRX5, CFAP69, NANOS1, ANO4, ALG1, ANKFY1, CYSTM1, DEPDC4, FBXW11, N4BP1, HAUS3, KIAA0040, C6orf47, ADO, MIR18B, MIA-RAB4B, CFAP77,
C8orf44, BACH1, MAB21L2, NIPAL4, CRYBG1, ABCB9, MIR30E, CHGB, ACOT2, DDX25, MED6, NAXE, LOC257396, MASP2, AQR, LGALS12, PUDP, CISD2, DROSHA, ACSF2, ANGPT1, C19orf48P, MIR19B1, CHCHD7, MRRF,
HSPA4, ILK, MRGPRG, HEPACAM2, MTX1, HNRNPK, MAGEA2B, EYA3, HEXA-AS1, BDNF-AS, FHIT, DECR1, CLVS1, MESP2, ATP10B, ARSA, NBPF7P, MIR575, ALKBH6, ACTR8, DPEP1, GMNN, ETHE1, ADAMTS9-AS2, GABRQ,
MICOS13, HESX1, BAG5, KCNJ1, LOC400655, MIRLET7I, KATNAL1, GUCY1B2, KRTAP9-3, CAMKK1, C1orf216, C19orf38, GEMIN8P4, MDGA1, CADPS2, INO80B, CHMP1A, KDM4D, EIF2A, CPSF7, DPT, IQUB, NEDD4L, MUCL3, CAGE1,
MIR661, FRMD6, GATB, CYP4A11, CUL4A, APOL2, FBXO25, GLDN, ENKD1, YWHAH-AS1, MIR4536-1, DDX51, LOC647323, KCNK9, HINFP, C19orf47, NBAS, KIAA1549L, CXCR1, B3GALT6, LOC728024, CLEC4E, CFAP45, MIR663B, MIR4750,
BRCC3, FBXO28, MIR34A, NFKBID, DSCAM, GABRG3, NHLRC1, C9orf85, NMRK1, IDS, MYL6, HOXA13, FAM90A1, FLJ13224, MAN2C1, MIR629, ABHD17A, GNE, SPRING1, LAMC2, MIR4695, HECW2, AKAP7, EIF4E1B, ATG3,
DEK, MARK2P9, MIMS1, MRPS35, LCA5L, KCNJ12, EEF1AKMT1, FAM174A, GZMM, BEAN1, LPIN1, METTL6, DPYSL3, FLCN, BOLA1, H2AC25, EHD4, NUBPL, LOC100505478, INO80C, FTHL17, CEACAM19, NDUFA3, FSTL5, CCR7,
ETNK2, LRRFIP1, KDM2A, DHCR7, LOC100268168, FXYD7, LOC150776, ILKAP, BOLA2, DKKL1, MIR1538, COX11, AIFM1, CALR3, DHX15, CTDP1, FPGT, HECTD3, NFE2L3, MIR3150A, SNU13, BPNT1, MTMR12, C12orf75, ELMO3,
DEF6, IL27RA, CHRNE, LGI4, DYNC1LI2, GNB5, C10orf105, MTERF4, F8, KBTBD6, MGAT3, MIR320A, LOC100132352, FAM8A1, GH1, ADRA2A, LAT2, GABPB1, DGKH, COX7A2L, CACYBP, ERBB3, NUDT16, GID8, MIR3945,
EDN2, GPR39, MAN1B1, IFI16, ADI1, GJB5, BRAP, MMAB, FBXO17, NOP2, LOC400620, GPAT4, MAPRE2, FIBP, MMP20, BTG3, MYO1F, ING4, DDX4, ADCY8, GIMAP7, MSH2, CIROZ, CHST11, ECEL1P2,
DLAT, LOC100507387, ANKRD18B, CIAO1, CMBL, DAPK1, GCSH, DCTN5, ADARB2-AS1, LINC00494, ADARB2, MAP2K2, DNMT3A, LAMC1, MIR4437, EFNA4, TOP6BL, NOL6, MCM6, CSNK1G3, CATSPER2, CLIP4, DIRC3, EMP2, CDK10,
EIF3C, ARHGAP8, EGR2, FAR1, NHLRC3, BHLHA15, LEPR, CCL26, IRAK1BP1, MT1F, MSRA, CSPG4P1Y, DHRS2, DNAI2, ITGA3, KLF12, IK, ALKBH1, MIR1281, CLDN17, NMRAL1, HOXA11-AS, IFTAP, CDT1, ALMS1,
CDK3, CD58, NRDC, FUCA1, EBAG9, GGNBP1, EEIG1, HGFAC, MIR4713, MRPS30, CKAP2L, MLXIP, CACFD1, BHMT, NUDT18, ABHD1, ARIH2OS, NUDT17, IFT52, ANP32A, HSPBAP1, FGF2, MS4A6A, ACSS1, CD99L2,
C12orf42, ZNG1B, FCHO2, NHSL1, FAM9A, DOT1L, LOC100506804, BOD1, C9orf152, CLN5, IQSEC1, APOB, C12orf57, RETREG1, MAPK11, KPNA7, COMMD5, CALCR, KIF11, DNMT3B, MTA2, BSG, CA5BP1, ELAVL1, MYL1,
CYP27B1, TLCD3A, IFI35, ABCC10, ATG4C, GJC1, DISP1, FBXO36, APOE, GAL3ST2, LINC01599, NR1I3, CYP21A2, GDPD2, NPR3, MRPL52, ENG, RIOX1, METTL15, AMMECR1, CD300E, CNIH2, MYOCD, MLKL, MTRFR,
LHFPL6, MTF1, LRRC28, ATP5F1EP2, NANOS2, CLDN24, LRRC10, COL18A1, ABCD2, CLN8, GMFG, DNAJB12, LSP1, KRT73, HCG18, CENPB, BOLL, SACK1H, DOK4, KIFC3, CSNK1A1P1, MRPL30, CREB3L1, DBIL5P, HDAC2,
CRLS1, DEFB104A, NLGN4Y, COPS7B, MYO5B, NIPSNAP1, MAPK7, CA3, DRP2, ATXN7L3, BPIFA2, ERCC6L2, ACTN2, EBF3, BTD, ALDH1L1, MKNK2, FH, B4GALT6, NFYA, DPYSL4, CD1C, LMNA, ERC2, ALG8,
KREMEN2, HNRNPA0, PALS2, MIR708, LINC00339, MIR2392, ING5, HSPA6, MIR4663, EPC2, ACAT1, FFAR1, LOC729739, LDLRAD3, ENKUR, TAMALIN, ADGRL2, BMP7, IPO13, LOC90246, FBL, APOBEC3B, GRSF1, CHST15, KYAT1,
BAZ1B, HNRNPH1, CORO2A, C3orf38, GPSM2, FZD8, MIR3193, CDC42EP4, HADHA, MIR26A1, ELAC2, FPR3, LGALS9C, ARHGAP11A, GDF3, MIR941-4, TMEM131L, NAA25, GNL3, ITIH1, LDAH, CD55, BTBD10, COX5A, GLYCAM1,
CCDC74B, MIR3619, IRX2, KIF23, LINC00526, KLF6, GPNMB, LITAF, ATP8B3, GRM7, MRPS11, DDX55, GJA3, GON4L, IRAG2, DPEP2, MIR208A, GSTT2B, NFX1, CINP, CFAP410, MRPL58, ARHGEF12, EML1, DYRK2,
BYSL, LARP7, IRX6, CARM1, LRP5L, NAA35, IER3IP1, GALNT6, IFRD1, MIR203A, CARS2, MAP3K15, LOC284632, NASP, CCDC170, HMGN5, MIR548H2, DGUOK, ASCC2, KRR1, CENPW, CLEC12A, CREB1, HMCN1, GLDC,
AACSP1, CCDC102A, DVL3, CLINT1, IL17RC, CORO7-PAM16, MIR675, MORN1, FHL3, GDPGP1, FTCD, DEFA5, MIR339, BRAT1, MAPK15, ENTREP2, HMGN1, CETN3, MACIR, FFAR2, IRF2, CSNK2A1, KLKP1, GDF9, AIF1L,
KRTAP2-4, MRPL3, COQ4, GNAS, PALM2AKAP2, ACMSD, C10orf95, ARHGAP23, BEX4, MOB1B, H2BC12, MYH16, GHRH, HAR1B, AKR1A1, CTXN3, ABTB2, HELB, FBXO41, AP2A2, DLG5, CFAP47, HAL, MIR4743, NCOR2,
DLL4, DAW1, MIR4774, CIBAR1-DT, EEPD1, CYB5D2, CR1L, LINC00254, MIR145, DIS3, IL1RAPL1, GOLPH3L, NANP, ARID2, HES2, MTOR, LZTS3, CD151, KIAA1143, DERL1, C17orf75, TMEM272, CACNA1G, CNR1, KCNMB2,
ETV3, LOC100507156, GLP2R, CALR, MAP3K12, LOC100506990, HERC6, GTF2F2, CFAP144, APOD, MAP7, FAAH, ENTPD2, GPC5, LINC01121, CCDC150, FADS3, MIR193A, NMD3, CREB3L3, CFH, MBD6, BMP2, MED18, HR,
KDSR, LOC286370, CDC42BPG, GIMAP4, HOXC4, FEM1A, APEH, IGFBP6, TNFRSF10A-DT, BLOC1S5-TXNDC5, ALPK3, NAP1L5, BMP8A, LOC100131496, CFI, KRTAP12-4, ARHGAP35, CRACDL, DNAH8, SIRAL2, HMBOX1, DCPS, H4C2, MIR17HG, LAMTOR5,
ARMC5, BMP6, DKK1, ARHGAP5-AS1, CNIH1, HNRNPR, GAN, JRK, CCDC169, BCAT2, CD302, BAG4, GNPDA2, CAPZA1, NPDC1, NNT, CUX2, GATA1, EGF, NCEH1, ITLN1, GOLM1, LOC100286922, LOC388553, CFAP97,
PPP3CA-DT, LOC644961, FUT2, FBXL4, AP1S2, CHD9, HK2, IGSF8, ADRB3, GCNT3, AGAP7P, FOXP1, ADCY2, CCP110, COPG2, CST8, MX1, GPATCH8, NOD2, SPOUT1, LOC644656, CPS1, ACAA1, MIPEP, DCAF16,
RUBCN, MINDY2, IFT22, EPN1, MYO1E, CFAP70, IGFBP3, RBIS, MIR574, ARL5C, DDX31, LRRC8E, DCAF4, MAPK1IP1L, MIR93, CELF6, KIFBP, CADPS, LMTK1, LGMN, KLHL10, KLRC3, FASTKD2, NTNG1, GDPD5,
KRTAP4-4, MTMR8, LOC100505549, LRRC8D, LOC100133286, CLBA1, IFNA22P, CBR3, MPV17L2, ARHGEF2, DDX23, MRPL34, MIR874, EIF4E3, HAVCR1, LINC00242, LOC100507472, ADAM15, MAP2K3, MYEF2, CWC27, BCL2, NBN, IQSEC3, FMNL1,
ALG2, AMOTL1, KCNJ5-AS1, GRM2, NRIP1, GDPD1, NHS, FGL1, ANXA2, EIF2D, HES1, ANKRD44, GCM2, CSAG1, MS4A3, FAM20B, IZUMO1R, GEMIN7, HEY2, ANXA11, CLDND2, NDUFAF1, DNTTIP1, GTF2A2, ACY1,
CABP1, AFAP1L2, MIR4296, ATG7, BDH2, ATAD1, LBX2, B4GALT7, MEF2A, KLHDC7B, LNPEP, NR3C2, LRRIQ3, LOC100129083, LPGAT1, KBTBD7, DHRS4-AS1, BFSP1, LOC644554, MIR3178, GABRA3, CUTA, DDN, MSANTD4, IL17RD,
CT55, ARMH4, ABRAXAS2, NFIC, EFHC2, ASCC1, CBX3P2, ATXN7, CCDC17, MIR3936HG, DSCR10, FZD4, MALT1, ASS1, ELK1, EEF1A1, AKR1C6P, EFEMP2, ASCL4, AQP12B, NDP, FAM219B, GPKOW, NPY4R, MAD2L2,
HMGB3, ELMO1, LOC100506207, ALDH3A1, MYBPC3, CHRNA9, NPAS3, MEIOB, EQTN, KCNIP2, GPR4, CEP85, DUSP14, CACNA2D1, KAZN, ANGPTL7, COG4, EMID1, GREB1, NOMO3, ICMT, HOXA1, FPR1, EFNA1, MIR4674,
KLHDC8B, MIR431, MXD3, CSF1, DMAP1, EDRF1, CDK2AP1, B4GALT2, FBXW10B, GAD2, ALDH4A1, CAPN1, EEF2KMT, KIT, NEUROG3, IL33, MAGED2, AZU1, NR2C2AP, CACNA1S, MDP1, MIR4728, MIRLET7BHG, CENPQ, HSFX1,
MBNL2, DPY19L3, MRPL24, CCDC90B, BMS1P4, MIR4320, ETFB, KCNE1, GUSBP11, COLEC10, BLTP2, LOC100507424, ARMC3, ATP5ME, IRX3, CDH3, CHP2, MIR337, GPR15, NR1I2, NOTCH1, IPO11, MIR3180-5, HIRA, H4C5,
MRPL37, MIR29C, CCDC85A, CD200, C11orf40, LRRK2, CCDC43, AFMID, HELZ, LOXL4, FGF8, CARMIL1, NCLN, GUF1, KCNK5, FBXO21, AXIN2, ASB6, DBNDD1, MIRLET7E, FJX1, FARP1, CETN1, LINC00207, BAIAP2,
CCDC13, EIF2B2, EIF4ENIF1, BICDL3P, LOC100507389, CAMKK2, JDP2, EPCAM, HMGB3P1, DUSP1, DPPA3, GREM2, FAM50B, CFAP126, HSPA8, GOLGA3, MTMR1, LY75, HGSNAT, ABTB1, GADD45G, MIR545, CDC42SE1, EFEMP1, CLDN15,
GGN, ARHGAP5, EIF1B, COQ10B, MYCT1, LOC102288414, NETO1, GPRC5C, GLRX5, ELF1, LCE1C, CCNA1, ARMC9, FLJ46066, ATP2C1, CXADR, ARSJ, MYO15A, ADGRG1, FFAR4, AASDHPPT, CCDC12, KDM5C, GLIS2, APOC1P1,
F2, MIR4276, INSM1, LOC100130451, ARHGAP9, SHLD1, HECW1, IGF2R, ATG14, ITPRIP, HAPLN1, LHX6, DIRAS1, BTBD17, IL1RAPL2, DHRS4L1, KY, GABRB3, LLPH, HSCB, HYPK, COPS9, MIR4314, GRK5, HEMK1

Link: http://www.ncbi.nlm.nih.gov/gene/4609
